congenital stationary night blindness 1C
Rattus norvegicus, Rat Genome Database disease ontology annotations

A congenital stationary night blindness characterized by autosomal recessive that has material basis in homozygous or compound heterozygous mutation in the TRPM1 gene on chromosome 15q13-q14.

Identifier: DOID:0110867
Synonyms: congenital stationary night blindness 1C autosomal recessive; congenital stationary night blindness, type 1C; CSNB1C; CSNB, complete, autosomal recessive; TRPM1-related condition; TRPM1-RELATED DISORDERS
Parent terms: is a congenital stationary night blindness; is a autosomal recessive disease
Evidence codes: ISO sequence orthology; ISS sequence or structural similarity

Genes annotated directly (5):
- Cep78 (centrosomal protein 78): ISO from ClinVar PMID:25741868
- Gnat1 (G protein subunit alpha transducin 1): ISO from ClinVar PMID:25741868
- Grm6 (glutamate metabotropic receptor 6): ISO from ClinVar PMID:25741868
- Nyx (nyctalopin): ISO from ClinVar PMID:25741868
- Trpm1 (transient receptor potential cation channel, subfamily M, member 1): ISO from OMIM; ISO from ClinVar PMID:17576681; ISS from MouseDO
